Organism: Mus musculus
Source: Alliance of Genome Resources curated wild-type expression
Aspect: anatomical structure

Genes expressed here (1):
- Dgkk (diacylglycerol kinase kappa): (TS28, RT-PCR) PMID:26162297

Further genes annotated to more specific terms (15):
- Esr1 (estrogen receptor 1 (alpha))
- Epha3 (Eph receptor A3)
- Gja1 (gap junction protein, alpha 1)
- Pgr (progesterone receptor)
- Dsg2 (desmoglein 2)
- Mybpc1 (myosin binding protein C, slow-type)
- Epha4 (Eph receptor A4)
- Lef1 (lymphoid enhancer binding factor 1)
- Shox2 (SHOX homeobox 2)
- Ar (androgen receptor)
- Dsc3 (desmocollin 3)
- Tfap2c (transcription factor AP-2, gamma)
- Tspan12 (tetraspanin 12)
- Cxcl14 (C-X-C motif chemokine ligand 14)
- Hoxb13 (homeobox B13)

Structure: clitoris
The clitoris (TS:25-TS:28) is comprised of glans clitoris (distally), body of clitoris (proximally) and surrounded by the prepuce of female. The clitoris contains within it, bone of the os clitoridis, nerves, vasculature and lamina propria (connective tissue) and is surrounded by the skin of female prepuce. The clitoris also contains within it the clitoral urethra, which is linear, positioned ventrally within the clitoris and remains in contact with the ventral surface of the clitoris. An opening forms in the clitoral urethra, called the urethral meatus, located within the glans clitoris, which is seen at birth. The female urethra is also open at the proximal urethral meatus at the base of the clitoris until a week after birth. The proximal urethral meatus is closed by P8. The clitoral urethra forms a large, U-shaped urethral cleft that extends from the body of clitoris to the glans clitoris, and is surrounded by a solid, U-shaped lamina propria (of glans clitoris and body of clitoris), which are both surrounded by the lamina propria of prepuce. There is no preputial space. The clitoris is much smaller than the penis and the os clitoridis is minisucle compared to the size of the os penis. The clitoris does not contain cartilage or erectile tissues and does not contain epithelial spines. The clitoris is not mobile, it is ventrally tethered to the prepuce and does not lie within a preputial space. Derived from the genital tubercle of female.
Identifier: EMAPA:30819
Parent terms: part of female reproductive system; part of female external genitalia
Child terms with annotated genes: prepuce of female (10); glans clitoris (3); clitoral urethra (2)
